Set: CAL-39
Species: Homo sapiens
Database: Harmonizome dataset COSMIC Cell Line Gene Mutation Profiles
Description: disease: carcinoma, squamous cell (Cell Line Ontology, CLO_0002184)
Set type: cell line
Association: gene-cell line associations by mutation of gene in cell line
Measurement: gene mutation by data aggregation

Genes (499):
SRRM4, USP34, KAZN, ASTN1, PCDHGA11, ZDHHC8, CDC27, UNC5C, POFUT4, ARID1B, CYTH4, SERPINA9, NUDT8, SLC19A2, SEMA3A, DSC3, TCIRG1, RNPEP, OR5P3, LRRC4, ATP13A5, TONSL, KRT8, ATM, PPP1CB,
TRIM13, CELSR2, GRXCR1, KLHL28, TP53, CCDC125, SPEN, C1QL3, NFATC1, SGK2, SLC35A4, KRTAP19-1, TTC6, COMT, GTPBP4, HACE1, ZNF736, TGM4, ZBTB5, HK3, ADAM7, CYP27B1, CFAP46, STAB2, GAA,
NAP1L5, OR4X2, SND1, IFT122, ERN2, ARHGAP32, IPMK, TRAF5, PCNX1, HGFAC, RC3H2, PSD, NUP160, BBS2, OR2T33, CCDC40, ITLN2, BAHCC1, RASIP1, NOAZFP, COL1A1, AIFM3, PIEZO1, LAMTOR1, CDCP1,
CDH18, HLA-DOB, GATM, OR6C68, SAA3P, DLGAP3, COL4A5, DLGAP4, LIAS, WWOX, MELTF, PTPRJ, QSOX2, MAST4, JAKMIP3, FBXL20, SETD1A, AHNAK2, RAD17, ARHGEF19, CTTN, NOS1, PKHD1, ACP2, RPS4XP21,
CEMIP, TRIM6, SLC71A2, CNKSR2, ULK1, NCOR2, JCAD, ERICH6B, SERPINA10, SLC12A1, IFI27L1, PTPRM, ZNF254, TMBIM6, FREM3, GRM1, DHCR24, ARHGEF3, HADHB, TDRD3, KIAA0319L, SCD, TPI1, RAB36, DDC,
CYP3A43, SPATA16, PARP16, OR2AK2, SEZ6L, KYAT1, RABL2B, ASH1L, KIF5A, VCX3B, TKTL2, GOLGB1, CLK3, FAHD2A, FIBCD1, SECISBP2L, PDCD5, WNT8B, BLM, TBC1D16, MRTFA, SRCAP, CLCC1, KRT40, LRIT2,
ABCB1, SLC22A9, MAPK8IP1, SPAG11B, AOAH, PLXNB3, GIMAP8, FMN2, IVNS1ABP, CNGA3, TMC1, GTF2I, GOLGA8H, FAM47B, CLIP2, WLS, TP53I11, OBSCN, MIPEP, VENTX, DNAH2, DCAF4L2, ADRA1A, CR1L, DYNLT2B,
SOCS4, CLINT1, NBEAL2, AKAP12, POM121L2, RUNX3, HRNR, PTPN5, FOXN2, CLTCL1, RNF148, TRIM6-TRIM34, CCDC144A, HNRNPCL1, OR2T3, SPATA22, PLCB4, RBP4, JADE2, C7, CWC22, LRRC24, SENP1, SMYD3, ZBBX,
TMCO1, GCOM1, SPTLC2, SGSM2, PRKAR1B, PCDHB7, GTF3A, RUFY2, CCNY, GMEB2, WBP2, CD22, ZZEF1, LGR5, ZNF783, BEAN1, IGSF23, STK36, GSTM3, DUOX2, FETUB, MTMR3, ZFP69, APC, LRRIQ1,
NAV2, HM13, DNAH1, PTPRZ1, GRIA4, ADH7, KRABD3, ANO10, LMTK2, NYNRIN, PLG, INTS12, BCAR3, LEPROT, ACSBG2, ABCA2, PADI1, VPS52, BIRC3, SLFN13, TMC5, MUC21, FSCN3, DUXA, RNASEL,
ACBD6, SLC35E2A, CCDC39, VPS50, CTTNBP2, GPA33, RIN1, CMTR1, ZNF462, MACROH2A2, ERBIN, LPP, DOCK3, MGA, SMURF1, TANC2, RAD9A, MTMR8, RTP2, TF, EFNB1, SYCP1, SUSD5, EPHA5, TNFSF14,
CYFIP1, FAT1, OR10A4, PPIC, ZNF202, UBB, NTMT1, KCNK5, MMP3, ENSA, RYR2, FANCE, HLA-B, ATP7B, OSBPL8, ELOVL2, TBL2, EME2, EVI5, GNAO1, PDE8B, GLP1R, SPIN4, HNRNPF, RIPOR1,
ZKSCAN2, CYP2D6, CEACAM3, SCAP, GAS2L2, CYP2A13, ANKRD36C, CCDC144BP, FAM111B, ENPP1, HTR1E, DAPK1, EIF3D, MUC16, TFF3, H2AC15, DSP, SETD3, TSPYL2, SLCO1A2, ABCC10, MCM2, EPB41L1, PEX5, FOXJ3,
NTNG2, REV3L, LAMA4, MUC12, SPG7, DNAH17, SSC5D, ACTN2, MAML1, GARIN4, CELA3B, HIP1R, XKR6, COLEC10, ZNF850, CDH6, CTSA, ANKRD24, HAUS7, ZNF500, NLRP7, MBD4, MUC4, TNRC18, CLEC14A,
UBN1, SH3TC1, MIA3, MTX2, FBXL18, AKR7A3, IPCEF1, GNPTAB, GH1, PPAN, ZNF746, PEG3, IRAK3, CNGB1, REL, USP31, ATP2C2, ABCG8, POLM, ERN1, DDX12P, DDX50, WDR5, DTX1, NOTCH2NLA,
LRCH3, KCNQ3, SLC4A9, FANK1, RHPN2, FUBP3, ZSWIM8, FREM2, MED1, PKMYT1, KMT2C, L3MBTL1, ERC2, KIDINS220, ABCC9, FAT3, ARL3, CPSF6, GCC1, STK10, DPP3, CACNG8, GOLGA2, CLTC, USH2A,
MAP3K12, MAPRE3, CHD7, KIAA0408, ZNF549, VWDE, PTH2R, STPG1, CEP95, ROBO1, KRT17P1, UTS2B, ARGLU1, BCKDHB, ZNF302, WDR35, ZFP28, WNT4, GUSB, CLEC9A, MYH9, SLC35H1, HPD, TDRD5, RYR1,
SPATA21, COL18A1, PNMA8A, PCDHGC4, SCN1A, CES4A, SPTA1, ZIM2, WDR75, COL17A1, PPIP5K2, NOS2, OR2AJ1, GRID2IP, MYO18B, ZSCAN25, CRYBG1, OR2T8, CNIH2, CEL, TPR, PCNX2, ADAMTSL2, MUC19, VPS13B,
WNT6, ZNF112, MYBPC3, ABCC11, IFNW1, ERRFI1, KIAA1671, GBP7, FCRLB, PPAN-P2RY11, DLG5, P3H2, CLCNKB, LMO7, TOP2B, FRYL, PPARGC1B, VPS37C, CCR3, KALRN, RSPH6A, TATDN3, PCDHB14, CEP89, NFE2L2,
AANAT, SLC37A4, STIM2, CACNA2D2, TRIP11, PAX9, TBC1D4, TULP4, ABCA13, ALS2CL, TSEN2, PDE4DIP, PLA2G4D, ADGRV1, FCHSD2, NISCH, ASPM, ZSCAN29, TAP2, TLE3, SEMA7A, KISS1R, QRSL1, PHF20
